tRNA methylation (GO:0030488)
Caenorhabditis elegans, WormEnrichr library GO Biological Process 2018

Set type: genes annotated to a Gene Ontology biological process

Genes (14):
C04H5.1, F40F9.10, trm-1, metl-1, C53A5.17, thum-3, F46B6.4, mtcu-1, Y49A3A.3, mtcu-2, trm-61A, R74.7, nsun-2, C23G10.7
